Organism: Homo sapiens
Source: Harmonizome dataset HPO Gene-Disease Associations
Set type: phenotype
Association: gene-phenotype associations by mapping disease genes to disease phenotypes
Measurement: association by data aggregation

Genes (108):
PRDM5, RGR, SAG, LRAT, B3GALT6, TGFBR1, KLHL7, CREBBP, TNXB, TUB, RDH12, APC, ABCA4, B4GALT7, NEK2, BEST1, LEMD3, ARL2BP, TTC8, PDE6G, UROS, ROM1, ERCC6, MMP1, IDH3B,
MERTK, RBP3, KRT5, ATP7A, ITGB4, COL5A1, SEMA4A, RP1, PRPF6, LAMA3, ZMPSTE24, PROM1, USH2A, GJB2, TULP1, NCSTN, NRL, CRB1, LAMB3, PRPH2, COL1A1, NR2E3, SNRNP200, CNGA1, RLBP1,
ECM1, ZNF469, ITGA6, TOPORS, PDE6B, OCRL, RP9, CDHR1, TGFBR2, DST, SAT1, PRPF8, LAMC2, DHDDS, EYS, KRT14, MBTPS2, ADAMTS2, PRPF31, CLRN1, FAM161A, COL3A1, FERMT1, COL7A1, ZNF513,
CERKL, SLC39A13, SPATA7, PRPF4, PLOD1, MAK, IMPG2, PRPF3, IMPDH1, PRCD, PDE6A, RPGR, UROD, OFD1, CRX, KIZ, COL1A2, ERCC8, COL5A2, FSCN2, RPE65, TFAP2A, RP2, PLEC, SLC7A14,
PCARE, RHO, CNGB1, CFAP418, GUCA1B, HFE, CA4, ARL6

Gene list: atypical scarring of skin
Atypically scarred skin . (Human Phenotype Ontology, HP_0000987)
Link: http://compbio.charite.de/hpoweb/showterm?id=HP:0000987
